# hematologic cancer

Organism: Saccharomyces cerevisiae S288C
Source: Alliance of Genome Resources disease annotations
Evidence codes: IEA electronic annotation

An organ system cancer located in the hematological system that is characterized by uncontrolled cellular proliferation in blood, bone marrow and lymph nodes.

Associated genes (6):
- SIZ1 (SUMO ligase SIZ1): implicated via orthology, IEA based on Su(var)2-10 (Dme)
- AOS1 (E1 ubiquitin-activating protein AOS1): implicated via orthology, IEA based on Aos1 (Dme)
- NFI1 (SUMO ligase NFI1): implicated via orthology, IEA based on Su(var)2-10 (Dme)
- COY1 (CCAAT displacement transcription factor COY1): implicated via orthology, IEA based on ct (Dme)
- UBC9 (E2 SUMO-conjugating protein UBC9): implicated via orthology, IEA based on lwr (Dme)
- UBA2 (E1 ubiquitin-activating protein UBA2): implicated via orthology, IEA based on Uba2 (Dme)

Further genes annotated to more specific terms (130):
ADK2, ADP1, APC2, ARC40, ATG7, ATM1, BAS1, BDF1, BDF2, BIG1, CBF5, CCA1, CDC21, CDC42, CTS2, CUP9, CYC8, DAL80, DFR1, DIS3, DNL4, DOT1, ECM10, ECM14, EMI2,
EMP70, EST2, FAA2, FRE7, GAT1, GCY1, GLK1, GLR1, GLT1, GPI16, GRE3, GRX5, GTR2, GTT2, GUA1, GZF3, HAM1, HDA1, HEM1, HEM25, HHO1, HMX1, HSH155, HXK1, HXK2,
IDP1, IDP2, IDP3, IRA1, IRA2, JAC1, JHD1, MAD1, MEC1, MET12, MET13, MHT1, MIP1, MRL1, MSN5, MSY1, NAM2, NGK1, NPL3, NUP100, NUP116, NUP145, NUP2, PGI1, PLC1,
PRE3, PRP8, PTP1, PUS1, PUS2, RAD10, RAD3, RAD54, RAD57, RAS1, RAS2, RDH54, RPD3, RPL10, RPL11A, RPL11B, RPL5, RPS15, RRP4, SCH9, SET2, SFA1, SME1, SNT1, SOD2,
SPT14, SRO7, SRO77, SSA1, SSA2, SSA3, SSA4, SSC1, STE4, STE6, TEL1, TEP1, TMN2, TOP2, TRE1, TRE2, TSC10, TSR1, TUB3, UBP12, ULP2, VMA2, VMA21, VPS70, YAP1801,
YAP1802, YCF1, YJR096W, YKU80, YPR1

Identifier: DOID:2531
Synonyms: blood cancer; hematological malignancies; hematological malignancy; hematological tumors; hematologic malignancies; hematologic malignancy
Parent terms: is a organ system cancer; is a Hematologic Neoplasms
Child terms with annotated genes: lymphoma (81); leukemia (85); bone marrow cancer (70)
